Gene list: embryonic hindgut morphogenesis (GO:0048619)
Species: Drosophila melanogaster
Database: FlyEnrichr library GO Biological Process GeneRIF
Set type: genes linked to the term through PubMed papers that mention both

Genes (12):
Myo61F, tnc, FoxL1, hop, Fas3, upd1, drm, Stat92E, Myo31DF, pbl, sim, lin
